Organism: Xenopus tropicalis
Source: Gene Ontology annotations
Aspect: biological process
Evidence codes: IBA biological aspect of ancestor

Genes annotated directly (1):
- myo9a (myosin 9a): involved in, IBA

GO term: establishment of epithelial cell apical/basal polarity
The specification and formation of the apicobasal polarity of an epithelial cell.
Identifier: GO:0045198
Parent terms: is a polarized epithelial cell differentiation; is a establishment of apical/basal cell polarity; is a establishment or maintenance of epithelial cell apical/basal polarity; is a establishment of epithelial cell polarity
